Organism: Homo sapiens
Source: Harmonizome dataset Pathway Commons Protein-Protein Interactions
Set type: interacting protein
Association: protein-protein associations from low-throughput or high-throughput protein-protein interaction data
Measurement: association by data aggregation

Genes (2):
VCAN, XCR1

Gene set: XCL1
chemokine (C motif) ligand 1. This antimicrobial gene encodes a member of the chemokine superfamily. Chemokines function in inflammatory and immunological responses, inducing leukocyte migration and activation. The encoded protein is a member of the C-chemokine subfamily, retaining only two of four cysteines conserved in other chemokines, and is thought to be specifically chemotactic for T cells. This gene and a closely related family member are located on the long arm of chromosome 1. [provided by RefSeq, Sep 2014] (NCBI Entrez Gene Database, 6375)
Link: http://www.ncbi.nlm.nih.gov/gene/6375
